Organism: Homo sapiens
Source: Enrichr library Rummagene signatures
Set type: gene sets mined from supplementary tables of open-access papers
Resource: https://rummagene.com/

Labelled down (913):
ABCB10 ABHD18 ABL2 ACAD8 ACBD6 ACO1 ACO2 ACOT7 ACOX1 ACTR2 ADRB1 AGFG1 AGFG2 AHCY AHNAK AJUBA AKAP7 AKIRIN1 AKR1A1 AKR1B1 AKTIP ALDH3B1 ALDH7A1 AMIGO2 ANAPC13
ANGEL2 ANKAR ANKFY1 ANKRD1 ANKRD2 ANP32E ANTXR1 ANXA1 AOPEP AOX1 AP2M1 AP3S1 AP4S1 APAF1 APH1B APOBEC3B APOBEC3D APOBEC3F APOBEC3G APOBEC3H APPBP2 AREL1 ARFGEF2 ARHGAP23 ARHGAP35
ARHGEF18 ARL2 ARMCX6 ARPC5 ARV1 ASAP1 ASNS ATF1 ATF5 ATF6B ATG7 ATP5MC2 ATP6V1G1 ATP8B1 ATXN1 ATXN10 ATXN3 AVEN AXL B3GALT6 BAP1 BBS10 BEX3 BICD2 BIN1
BLCAP BRD4 BRMS1L BUB1B BUD23 C1S C3 CA13 CADM1 CAP2 CARM1 CASP7 CAV1 CAVIN1 CAVIN2 CBX1 CBX5 CBX6 CBX7 CCDC12 CCDC28A CCDC3 CCDC6 CCDC61 CCDC80
CCDC85C CCDC9B CCL20 CCN1 CCNB1 CCNE1 CCNG1 CCNYL1 CCNYL2 CCNYL3 CD44 CDC14A CDC20 CDC25B CDC37L1 CDC42 CDC42EP1 CDC42EP3 CDCA7 CDK2 CDK4 CDK6 CDK8 CDS2 CDV3
CELF1 CENPA CENPK CENPQ CEP43 CEP85 CFDP1 CGGBP1 CHCHD3 CHD2 CHD9 CHEK1 CHMP1B CHPT1 CHSY1 CIP2A CKLF CKS1B CKS2 CLASP2 CLCN6 CLDN11 CLDND1 CMPK1 CMTM4
CNRIP1 COG2 COL12A1 COMMD1 COMMD4 COMMD5 COPRS COPS7A COQ10A COQ10B COQ2 CORO1C COTL1 CPSF4 CRELD1 CRIM1 CRIP1 CRY1 CSF1 CSF3 CTDSP2 CTNNAL1 CTPS1 CTSD CWC25
CXCL1 CXCL2 CXCL3 CXCL5 CXCL6 CYLD CYP1A1 CYP1B1 CYP26B1 DAG1 DAPK1 DCAF15 DCAF17 DCAF4 DCAF4L1 DCAF4L2 DCP2 DCTN1 DCTN3 DCTN6 DCUN1D4 DDOST DDX31 DDX42 DEK
DENND11 DENND4B DESI2 DGKD DHFR DHFR2 DHTKD1 DKK1 DLST DMWD DNAAF5 DNAH5 DNAJB4 DNAJC13 DNAJC8 DNAJC9 DPAGT1 DPY19L1 DPYSL2 DPYSL3 DR1 DTX3 DUSP3 DYNC1LI2 DYRK3
DZIP3 E2F4 EAF1 ECPAS EDEM1 EDEM2 EEF1A1 EEF1A1P5 EEF1G EFEMP1 EIF1B EIF2S3 EIF2S3B EIF3K EIF3L EIF4A2 EIF4B ELAC1 ELK3 ELL2 EMP1 ENTPD5 EPDR1 EPG5 EPHA2
EPN1 EREG ERP29 ESYT2 ETS1 EVI5L FABP5 FABP5P3 FAF1 FAM114A2 FAM220A FAM220BP FAM241A FAM24A FAM24B FAM91A1 FAN1 FAT4 FBXL20 FBXO7 FBXW2 FDXACB1 FGFBP3 FHIP2A FJX1
FKBP1B FKBP5 FLOT1 FMNL1 FOXN3 FRRS1 FSTL3 FTH1 FTL FUBP3 FUS FZD2 G3BP1 G3BP2 G6PD GADD45B GAR1 GDAP1 GDPD3 GEMIN5 GET1 GFM2 GGT5 GIGYF1 GIT2
GJA1 GKN2 GLDC GLI2 GLRX2 GNG11 GNG12 GNL3L GNPAT GNPDA1 GNPTG GOLM1 GOLPH3L GOSR1 GOT1 GPAT4 GPC1 GPCPD1 GRB10 GRB2 GREB1L GULP1 H1-0 H1-10 H1-2
H2AC20 H2AC21 H2AZ1 H2BC11 H2BC5 HADHB HAUS4 HDGF HEATR6 HEG1 HEXIM1 HIBADH HIKESHI HIP1R HIPK1 HLA-DRB1 HLA-DRB3 HLA-DRB4 HLA-DRB5 HMG20A HMGN2 HMMR HMOX1 HNRNPAB HNRNPF
HOXB8 HOXC13 HSD17B11 HSP90AB1 HSP90AB3P HSPA9 HSPD1 HSPG2 HTATSF1 HYOU1 IARS1 IDNK IER3IP1 IFFO2 IFI27 IFI27L1 IFI27L2 IFNAR1 IFT172 IFT46 IFTAP IGF2BP2 IGFBP6 IL11 IL20RB
IL24 IMPA2 ING4 INTS15 IPO5 IREB2 ITFG1 ITGBL1 ITPRID2 ITPRIPL2 IVD JPT1 KAT6B KBTBD7 KCNH1 KCTD2 KCTD20 KCTD7 KDELR3 KDM4D KDM4E KDM4F KHDC1 KHDC1L KIAA0586
KIDINS220 KIF15 KIF18A KIF1C KIF23 KIF26B KIF2C KIF5C KLC1 KLHDC2 KLHL5 KNOP1 KPNA6 KRABD5 KRT4 KRT7 KRT81 KYNU LACTB LAMP1 LAMTOR3 LANCL1 LARP4 LARS2 LBR
LCMT1 LCN2 LETM1 LGALS3 LHFPL6 LHX1 LIG3 LMNB1 LMO3 LMO4 LUC7L LY6K LYPLA1 LYRM4 LYSMD3 MAN2A1 MAP2K4 MAP3K3 MAP3K4 MAP7D1 MAP7D3 MARCHF7 MARF1 MATR3 MBNL1
MBTPS2 MCM3 MCM3AP MCM7 MDFIC MDN1 ME3 MED1 MESD METTL2A METTL2B MFF MFN1 MIB1 MIS18A MLH1 MORF4L1 MPDZ MRAS MRPL33 MRPS35 MSANTD4 MSH2 MSL2 MTCL1
MTF2 MTHFD1L MTHFD2 MTLN MTMR14 MTMR9 MVP MYBL1 MYH10 NAGPA NANOS1 NAP1L1 NAP1L4 NASP NCBP2 NCBP2L NCOA2 NDST1 NDUFAF5 NECAP2 NEK1 NEK11 NEK6 NELFCD NEXN
NFYB NLN NME1 NNT NOC4L NOL11 NOP53 NRP1 NSD2 NSMAF NSMCE2 NSUN2 NTN4 NUP43 NUP58 OARD1 OCIAD1 OGFOD1 OGFRL1 OPA3 OR2B6 OSBPL11 OSBPL1A OSTF1 OTUD4
OTUD6B OXSR1 PABPC4 PACS1 PAFAH1B2 PAFAH2 PAK1IP1 PALM3 PARD3 PARP1 PARP2 PAWR PCBP2 PCCB PCDHGA7 PCID2 PCM1 PCNX4 PCOLCE2 PDE4C PDGFRL PDHA1 PDIA6 PDLIM1 PDXK
PDXP PEA15 PEBP1 PEMT PERP PFKM PGAP1 PGD PHB2 PHF13 PHF19 PHLDB2 PHLPP2 PIAS3 PIF1 PIGC PIGW PIGY PIP5K1A PLAG1 PLCB4 PLCD3 PLD1 PLEKHA8 PLEKHA8P1
PNMA2 PNPLA2 POLA1 POLDIP2 POLR2G POLR3C POLR3GL PPFIBP1 PPIL2 PPM1E PPM1H PPP1CC PPP1R12A PPP1R15A PPP1R21 PPT1 PPT2 PRDX6 PRELID3B PREPL PRKACB PRKCE PRKD1 PRKRA PRMT2
PROSER2 PRP4K PRR11 PRR3 PRSS23 PRX PSEN2 PSMD5 PSME3IP1 PTBP2 PTCH1 PTGR1 PTPN2 PTPRG PTPRM PTTG1IP PURA PUS10 PYCR2 PYROXD1 RAB10 RAB5A RABEPK RABGAP1 RABGGTB
RAC1 RAD1 RAN RANBP6 RAP1GAP2 RAP2C RASSF3 RBBP9 RBKS RBM24 RBM38 RBMS1 RCL1 RCOR3 RECK RETREG2 REXO2 RFK RFLNB RFX7 RHEB RLIM RMND5A RNF11 RNF13
RNF149 RNF168 RNF170 RNF185 RNF216 RNF38 RNF44 RPA2 RPH3AL RPL13A RPL15 RPL22L1 RPL23 RPL27A RPL37 RPL37A RPL37AP8 RPL39L RPL9 RPLP0 RPLP0P6 RPS12 RPS18 RPS20 RPS8
RPSA RPSA2 RSPRY1 RTF2 RTN4 RUSC2 RUVBL1 RWDD2B RXYLT1 S100PBP SAA1 SAA2 SAAL1 SAMD4A SAMD8 SAP30BP SAR1A SAR1B SART3 SAT1 SCAI SCCPDH SDC4 SDHC SEC23A
SEC61A1 SEH1L SELENON SEMA3C SENP5 SERPINE1 SERPINE2 SFI1 SGK1 SIDT2 SIK2 SKA2 SLC11A2 SLC15A4 SLC16A3 SLC16A9 SLC1A5 SLC20A1 SLC22A4 SLC23A2 SLC25A15 SLC25A3 SLC25A30 SLC25A33 SLC25A36
SLC30A1 SLC35D1 SLC35F6 SLC38A6 SLC38A9 SLC39A10 SLC39A9 SLC4A5 SLC6A9 SLC7A2 SLC9A7 SLCO2B1 SLFN12 SLFN12L SMARCD1 SMC5 SMDT1 SMIM11 SMIM14 SMIM7 SMS SMYD5 SNAP23 SNAPIN SNRNP70
SNRPB2 SNRPD1 SNU13 SNX18 SNX5 SP4 SPAG7 SPDL1 SPIRE1 SPRYD4 SQSTM1 SRC SRM SRXN1 ST3GAL2 STAG1 STARD13 STARD3NL STAT4 STAT5A STAT5B STIMATE STMN1 STRADB STX2
SUCLG2 SUMO3 SUN1 SUPT6H SVBP SYBU SYS1 SYT11 SYT15 SYT15B SYT6 TADA1 TAF1 TAF1L TARBP1 TBC1D2 TBC1D5 TBCE TBP TCEA2 TCERG1 TCF12 TCF24 TCF25 TENT5B
TERF2IP TFRC TGFB2 TGIF1 THBS1 THOC6 TIAL1 TLE5 TM4SF20 TMED9 TMEM109 TMEM14B TMEM14C TMEM14DP TMEM14EP TMEM170B TMEM209 TMEM216 TMEM237 TMEM242 TMEM245 TMEM41B TMEM42 TMEM43 TMEM54
TMEM64 TMOD3 TNFAIP2 TNIP3 TNKS2 TNS3 TOP1 TRAM1 TRAM2 TRIM23 TRIM44 TRIP13 TRIP6 TRMT112 TRUB1 TSC1 TSEN2 TSPAN12 TSPAN4 TSTD1 TTC28 TTF2 TUBA1A TUBA1B TUBB
TUBB6 TUBD1 TXLNA TXNRD1 TXNRD2 UAP1 UBE2S UBE4B UBL4A UBTD2 UBXN1 UCHL1 UCP2 UGDH UPK3B URB1 USP11 USP22 VAMP3 VEZT VOPP1 VPS11 VPS26C VPS35L VPS41
WARS1 WDR41 WDR59 WDR70 WDR77 WNT5A WWC2 WWTR1 XPC XPOT XRN1 YAP1 YBEY YBX1 YBX3 YTHDF2 YY1 ZBTB34 ZCCHC24 ZDHHC18 ZDHHC7 ZEB1 ZFR ZFTA ZFYVE27
ZMYND11 ZNF426 ZNF462 ZNF512 ZNF518B ZNF557 ZNF558 ZNF618 ZNF629 ZNF655 ZNHIT6 ZNRF1 ZSCAN12

Gene set: PMC5264244-ncomms14270-s2.xlsx-FDR0 05 DN-Supplemental Data 1 Genes Downregulated Tab 1 And Upregulated Tab 2 By FDR 0 05 In Du145 Cells Over-Expressing miR-141 In RNA-Seq Analysis
Study: PMC5264244
